# MP:0004491 abnormal orientation of outer hair cell stereociliary bundles

Organism: Mus musculus
Source: Enrichr library MGI Mammalian Phenotype 2017
Set type: genes associated with a phenotype

Genes (20):
- Adgrv1 (adhesion G protein-coupled receptor V1)
- Bbs1 (Bardet-Biedl syndrome 1)
- Bbs4 (Bardet-Biedl syndrome 4)
- Cdh23 (cadherin related 23 (otocadherin))
- Clrn1 (clarin 1)
- Fat4 (FAT atypical cadherin 4)
- Gpsm2 (G-protein signalling modulator 2 (AGS3-like, C. elegans))
- Lrp6 (low density lipoprotein receptor-related protein 6)
- Mkks (McKusick-Kaufman syndrome)
- Mks1 (MKS transition zone complex subunit 1)
- Myo6 (myosin VI)
- Myo7a (myosin VIIA)
- Nr2f1 (nuclear receptor subfamily 2, group F, member 1)
- Pcdh15 (protocadherin 15)
- Pou1f1 (POU domain, class 1, transcription factor 1)
- Ptk7 (PTK7 protein tyrosine kinase 7)
- Sec24b (SEC24 homolog B, COPII coat complex component)
- Ush1c (USH1 protein network component harmonin)
- Usp53 (ubiquitin specific peptidase 53)
- Vangl2 (VANGL planar cell polarity 2)
